PD181377
Homo sapiens, Probes & Drugs

Targets (16):
- GABRG1 (gamma-aminobutyric acid type A receptor subunit gamma1): biochemical pActivity 5.18
- GABRP (gamma-aminobutyric acid type A receptor subunit pi): biochemical pActivity 5.18
- GABRA6 (gamma-aminobutyric acid type A receptor subunit alpha6): biochemical pActivity 5.18
- GABRA4 (gamma-aminobutyric acid type A receptor subunit alpha4): biochemical pActivity 5.18
- GABRA1 (gamma-aminobutyric acid type A receptor subunit alpha1): biochemical pActivity 5.18
- GABRE (gamma-aminobutyric acid type A receptor subunit epsilon): biochemical pActivity 5.18
- GABRQ (gamma-aminobutyric acid type A receptor subunit theta): biochemical pActivity 5.18
- GABRD (gamma-aminobutyric acid type A receptor subunit delta): biochemical pActivity 5.18
- GABRB1 (gamma-aminobutyric acid type A receptor subunit beta1): biochemical pActivity 5.18
- GABRA5 (gamma-aminobutyric acid type A receptor subunit alpha5): biochemical pActivity 5.18
- GABRB3 (gamma-aminobutyric acid type A receptor subunit beta3): biochemical pActivity 5.18
- GABRB2 (gamma-aminobutyric acid type A receptor subunit beta2): biochemical pActivity 5.18
- GABRA3 (gamma-aminobutyric acid type A receptor subunit alpha3): biochemical pActivity 5.18
- GABRG3 (gamma-aminobutyric acid type A receptor subunit gamma3): biochemical pActivity 5.18
- GABRA2 (gamma-aminobutyric acid type A receptor subunit alpha2): biochemical pActivity 5.18
- GABRG2 (gamma-aminobutyric acid type A receptor subunit gamma2): biochemical pActivity 5.18
